Organism: Mus musculus
Source: Enrichr library MGI Mammalian Phenotype 2017
Set type: genes associated with a phenotype

Genes (14):
- Akt3 (Akt serine/threonine kinase 3)
- Ctnnb1 (catenin beta 1)
- Cux2 (cut-like homeobox 2)
- Gpr85 (G protein-coupled receptor 85)
- Igf2r (insulin-like growth factor 2 receptor)
- Kcna1 (potassium voltage-gated channel, shaker-related subfamily, member 1)
- Mark2 (MAP/microtubule affinity regulating kinase 2)
- Ophn1 (oligophrenin 1)
- Pten (phosphatase and tensin homolog)
- Pura (purine rich element binding protein A)
- Pygo2 (pygopus 2)
- Sirt1 (sirtuin 1)
- Slk (STE20-like kinase)
- Trp53 (transformation related protein 53)

Set: MP:0005238 increased brain size
